# Absent inner and outer dynein arms

Organism: Homo sapiens
Source: Human Phenotype Ontology gene annotations

Complete absence of the dynein arms of respiratory motile cilia, that is, absence of the inner and the outer dynein arms, which normally are situated inside and outside of the peripheral microtubules of motile cilia. This feature is usually appreciated by electron microscopy.

Genes with this phenotype in their diseases (5):
- TTC12 (tetratricopeptide repeat domain 12): ciliary dyskinesia, primary, 45 (OMIM:618801)
- DNAAF3 (dynein axonemal assembly factor 3): primary ciliary dyskinesia 2 (OMIM:606763)
- ZMYND10 (zinc finger MYND-type containing 10): primary ciliary dyskinesia 22 (OMIM:615444, 20/21)
- CFAP300 (cilia and flagella associated protein 300): ciliary dyskinesia, primary, 38 (OMIM:618063, 3/3)
- DNAAF11 (dynein axonemal assembly factor 11): primary ciliary dyskinesia 19 (OMIM:614935)

Identifier: HP:0012259
Parent terms: is a Absent outer dynein arms; is a Absent inner dynein arms
